Compounds and their targets, DGIdb
Organism: Homo sapiens

MC-2001: ABL1 (TTD)
6,6-fused nitrogenous heterocyclic compound 3: ABL1 (TTD)
PMID25656651-Compound-16a: ABL1 (TTD)
PMID25656651-Compound-23b: ABL1 (TTD)
PMID25656651-Compound-29a: ABL1 (TTD)
PMID25656651-Compound-30a: ABL1 (TTD)
PMID25656651-Compound-30b: ABL1 (TTD)
PMID25656651-Compound-36d: ABL1 (TTD)
PMID25656651-Compound-40: ABL1 (TTD)
Pyridoindole derivative 1: ABL1 (TTD)
Pyridoindole derivative 2: ABL1 (TTD)
Pyrimidinyl pyrazolamine derivative 1: ABL1 (TTD)
AN-019: ABL1 (TTD)
6,6-fused nitrogenous heterocyclic compound 2: ABL1 (TTD)
Aminopyrimidine derivative 3: ABL1 (TTD)
PMID25656651-Compound-10: ABL1 (TTD)
PMID25656651-Compound-15c: ABL1 (TTD)
PMID25656651-Compound-19b: ABL1 (TTD)
PMID25656651-Compound-20a: ABL1 (TTD)
PMID25656651-Compound-23a: ABL1 (TTD)
PMID25656651-Compound-26a: ABL1 (TTD)
PMID25656651-Compound-27: ABL1 (TTD)
PMID25656651-Compound-33a: ABL1 (TTD)
PMID25656651-Compound-33b: ABL1 (TTD)
PMID25656651-Compound-34c: ABL1 (TTD)
PMID25656651-Compound-37c: ABL1 (TTD)
PMID25656651-Compound-7: ABL1 (TTD)
Pyrrolo[2,3-b]pyridine carboxamide derivative 1: ABL1 (TTD)
6,6-fused nitrogenous heterocyclic compound 1: ABL1 (TTD)
Aminopyrimidine derivative 1: ABL1 (TTD)
Aminopyrimidine derivative 2: ABL1 (TTD)
Aminopyrimidine derivative 4: ABL1 (TTD)
Azaindole derivative 1: ABL1 (TTD)
Azaindole derivative 2: ABL1 (TTD)
PMID25656651-Compound-11a: ABL1 (TTD)
PMID25656651-Compound-11b: ABL1 (TTD)
PMID25656651-Compound-11c: ABL1 (TTD)
PMID25656651-Compound-15b: ABL1 (TTD)
PMID25656651-Compound-16b: ABL1 (TTD)
PMID25656651-Compound-23c: ABL1 (TTD)
